Organism: Homo sapiens
Source: TFLink, small- and large-scale evidence

Targets (29):
- WDR11 (WD repeat domain 11)
- SLC24A1 (solute carrier family 24 member 1)
- DNAJC25 (DnaJ heat shock protein family (Hsp40) member C25)
- CDKN2A (cyclin dependent kinase inhibitor 2A)
- ZNF746 (zinc finger protein 746)
- TMEM242 (transmembrane protein 242)
- AURKAIP1 (aurora kinase A interacting protein 1)
- MROH1 (maestro heat like repeat family member 1)
- PSPN (persephin)
- COX16 (cytochrome c oxidase assembly factor COX16)
- FBLIM1 (filamin binding LIM protein 1)
- SF3A3 (splicing factor 3a subunit 3)
- PRSS16 (serine protease 16)
- INTS14 (integrator complex subunit 14)
- DRG2 (developmentally regulated GTP binding protein 2)
- E2F2 (E2F transcription factor 2)
- CARD8 (caspase recruitment domain family member 8)
- VPS51 (VPS51 subunit of GARP complex)
- CCDC180 (coiled-coil domain containing 180)
- NDUFS7 (NADH:ubiquinone oxidoreductase core subunit S7)
- FANCA (FA complementation group A)
- UBXN4 (UBX domain protein 4)
- SSBP1 (single stranded DNA binding protein 1)
- SMG8 (SMG8 nonsense mediated mRNA decay factor)
- CFAP206 (cilia and flagella associated protein 206)
- SNX14 (sorting nexin 14)
- DYNC2I1 (dynein 2 intermediate chain 1)
- MRNIP (MRN complex interacting protein)
- DNAJC25-GNG10 (DNAJC25-GNG10 readthrough)

Transcription factor: ZFP82 (ZFP82 zinc finger protein)
